Organism: Homo sapiens
Source: Enrichr library Virus-Host PPI P-HIPSTer 2020
Set type: human proteins that interact, or are predicted to interact, with a virus or viral protein
Resource: http://phipster.org/

Genes (12):
- YWHAZ (tyrosine 3-monooxygenase/tryptophan 5-monooxygenase activation protein zeta)
- UNG (uracil DNA glycosylase)
- ESR1 (estrogen receptor 1)
- RPS20 (ribosomal protein S20)
- GRB2 (growth factor receptor bound protein 2)
- PSMD4 (proteasome 26S subunit ubiquitin receptor, non-ATPase 4)
- PTS (6-pyruvoyltetrahydropterin synthase)
- FN1 (fibronectin 1)
- BAG3 (BAG cochaperone 3)
- GLYATL2 (glycine-N-acyltransferase like 2)
- RPS2 (ribosomal protein S2)
- YWHAE (tyrosine 3-monooxygenase/tryptophan 5-monooxygenase activation protein epsilon)

Set: Human betaherpesvirus 6B Uracyl-DNA glycosylase (gene: U81)
